Organism: Pseudomonas aeruginosa PAO1
Source: Gene Ontology annotations
Aspect: biological process
Evidence codes: IBA biological aspect of ancestor; IDA direct assay; IEA electronic annotation; IMP mutant phenotype

Genes annotated directly (3):
- fabD (malonyl CoA-ACP transacylase): involved in, IDA PMID:10464226; IBA
- PA2950 (reductase): involved in, IDA PMID:19933806; IBA; IEA
- PA5174 (beta-ketoacyl synthase): involved in, IMP PMID:22753059; IBA; IEA

Genes annotated directly: involved in, IEA; IBA (10):
- fabZ (3-hydroxyacyl-[acyl-carrier-protein] dehydratase FabZ)
- PA3302 (hypothetical protein)
- fabF2 (3-oxoacyl-ACP synthase)
- fabB (3-oxoacyl-ACP synthase)
- PA4353 (hypothetical protein)
- fabF1 (3-oxoacyl-ACP synthase)
- accB (acetyl-CoA carboxylase biotin carboxyl carrier protein subunit)
- accD (acetyl-CoA carboxylase carboxyltransferase subunit beta)
- accA (acetyl-CoA carboxylase carboxyltransferase subunit alpha)
- fabA (3-hydroxydecanoyl-ACP dehydratase)

Genes annotated directly: involved in, IEA (13):
- fabG (3-oxoacyl-[acyl-carrier-protein] reductase FabG)
- fabI (NADH-dependent enoyl-ACP reductase)
- PA4788 (hypothetical protein)
- plsX (phosphate acyltransferase)
- PA3334 (acyl carrier protein)
- PA0493 (acetyl-CoA carboxylase biotin carboxyl carrier protein subunit)
- pqsC (hypothetical protein)
- mdcC (malonate decarboxylase acyl carrier protein)
- PA3286 (3-oxoacyl-ACP synthase)
- PA1869 (acyl carrier protein)
- acpP (acyl carrier protein)
- pqsD (3-oxoacyl-ACP synthase)
- fabH

Genes annotated directly: involved in, IBA (8):
- accC (acetyl-CoA carboxylase biotin carboxylase subunit)
- mdcD (malonate decarboxylase subunit beta)
- PA0214 (acyl transferase)
- PA0494 (acetyl-CoA carboxylase biotin carboxylase subunit)
- PA1400 (pyruvate carboxylase)
- PA2918 (short-chain dehydrogenase)
- PA4015 (hypothetical protein)
- PA5436 (acetyl-CoA carboxylase subunit alpha)

Further genes annotated to more specific terms (11):
lipA PA0845 PA1827 PA4098 PA4148 PA4162 PA4286 PA5521 PA5524 speA xylL

GO term: fatty acid biosynthetic process
The chemical reactions and pathways resulting in the formation of a fatty acid, any of the aliphatic monocarboxylic acids that can be liberated by hydrolysis from naturally occurring fats and oils. Fatty acids are predominantly straight-chain acids of 4 to 24 carbon atoms, which may be saturated or unsaturated; branched fatty acids and hydroxy fatty acids also occur, and very long chain acids of over 30 carbons are found in waxes.
Identifier: GO:0006633
Synonyms: fatty acid anabolism; fatty acid biosynthesis; fatty acid formation; fatty acid synthesis
Parent terms: is a fatty acid metabolic process; is a lipid biosynthetic process; is a monocarboxylic acid biosynthetic process
Child terms with annotated genes: unsaturated fatty acid biosynthetic process (2); lipoate biosynthetic process (2); fatty acid elongation (11); long-chain fatty acid biosynthetic process (1)
